# guanyl-nucleotide exchange factor activity

Organism: Macaca mulatta
Source: Gene Ontology annotations
Aspect: molecular function
Evidence codes: IBA biological aspect of ancestor; IEA electronic annotation; ISS sequence or structural similarity

Stimulates the exchange of GDP to GTP on a signaling GTPase, changing its conformation to its active form. Guanine nucleotide exchange factors (GEFs) act by stimulating the release of guanosine diphosphate (GDP) to allow binding of guanosine triphosphate (GTP), which is more abundant in the cell under normal cellular physiological conditions.

Genes annotated directly (10):
- C9orf72 (C9orf72-SMCR8 complex subunit): contributes to, IBA; IEA | enables, IEA
- LAMTOR4 (late endosomal/lysosomal adaptor, MAPK and MTOR activator 4): contributes to, IEA; IBA
- EIF2B4 (eukaryotic translation initiation factor 2B subunit delta): enables, IEA | contributes to, IEA
- ARHGEF15 (Rho guanine nucleotide exchange factor 15): enables, IBA; IEA; ISS
- MON1A (MON1 homolog A, secretory trafficking associated): contributes to, IBA | enables, IEA
- RGP1 (RGP1 homolog, RAB6A GEF complex partner 1): contributes to, IBA | enables, IEA
- EIF2B3 (eukaryotic translation initiation factor 2B subunit gamma): enables, IEA; IBA | contributes to, IEA
- EIF2B5 (eukaryotic translation initiation factor 2B subunit epsilon): enables, IEA; IBA | contributes to, IEA
- LAMTOR2 (late endosomal/lysosomal adaptor, MAPK and MTOR activator 2): enables, IEA | contributes to, IEA
- RIC1 (RIC1 homolog, RAB6A GEF complex partner 1): contributes to, IBA | enables, IEA

Genes annotated directly: enables, IEA; IBA (88):
ARFGEF1 ARFGEF2 ARFGEF3 ARHGEF1 ARHGEF10 ARHGEF10L ARHGEF12 ARHGEF17 ARHGEF2 ARHGEF25 ARHGEF28 ARHGEF4 ARHGEF6 ARHGEF9 CYTH1 CYTH2 CYTH4 DENND2B DENND2D DENND3 DENND4A DENND4B DENND4C DENND5A DENND5B
DENND6B DNMBP DOCK10 DOCK11 DOCK2 DOCK3 DOCK4 DOCK6 DOCK7 DOCK8 DOCK9 ECT2 FARP1 FARP2 FGD1 FGD2 FGD3 FGD4 FGD6 GAPVD1 GBF1 IQSEC1 IQSEC3 KALRN MADD
MCF2 MCF2L MCF2L2 NGEF PCP2 PLEKHG1 PLEKHG3 PREX2 PSD2 PSD3 RAB3IL1 RAB3IP RALGDS RALGPS2 RAPGEF1 RAPGEF4 RAPGEF5 RAPGEF6 RAPGEFL1 RASGEF1A RASGEF1C RASGRF1 RASGRF2 RASGRP1 RASGRP2
RASGRP3 RGL1 RGL3 RIN2 SBF2 SH3BP5 SH3BP5L SPATA13 TIAM1 VAV1 VAV2 VAV3 VPS9D1

Genes annotated directly: enables, IEA (39):
- THG1L (tRNA-histidine guanylyltransferase 1 like)
- ITSN1 (intersectin 1)
- RAB3GAP1 (RAB3 GTPase activating protein catalytic subunit 1)
- MYCBP2 (MYC binding protein 2)
- ARHGEF3 (Rho guanine nucleotide exchange factor 3)
- DIS3 (DIS3 homolog, exosome endoribonuclease and 3'-5' exoribonuclease)
- ARHGEF18 (Rho/Rac guanine nucleotide exchange factor 18)
- DENND1C (DENN domain containing 1C)
- PLCE1 (phospholipase C epsilon 1)
- CYTH3 (cytohesin 3)
- SH2D3A (SH2 domain containing 3A)
- EGF (epidermal growth factor)
- SLC38A9 (solute carrier family 38 member 9)
- RAP1GDS1 (Rap1 GTPase-GDP dissociation stimulator 1)
- ABR (ABR activator of RhoGEF and GTPase)
- NET1 (neuroepithelial cell transforming 1)
- BCAR3 (BCAR3 adaptor protein, NSP family member)
- ARHGEF33 (Rho guanine nucleotide exchange factor 33)
- PLEKHG4B (pleckstrin homology and RhoGEF domain containing G4B)
- AKAP13 (A-kinase anchoring protein 13)
- ECT2L (epithelial cell transforming 2 like)
- BCR (BCR activator of RhoGEF and GTPase)
- DENND1A (DENN domain containing 1A)
- CCDC88C (coiled-coil domain containing 88C)
- EPS8L3 (EPS8 signaling adaptor L3)
- ARHGEF39 (Rho guanine nucleotide exchange factor 39)
- PLEKHG6 (pleckstrin homology and RhoGEF domain containing G6)
- RABGEF1 (RAB guanine nucleotide exchange factor 1)
- CCDC88A (coiled-coil domain containing 88A)
- DENND1B (DENN domain containing 1B)
- RIC8B (RIC8 guanine nucleotide exchange factor B)
- SOS1 (SOS Ras/Rac guanine nucleotide exchange factor 1)
- PREB (prolactin regulatory element binding)
- RAPGEF2 (Rap guanine nucleotide exchange factor 2)
- KNDC1 (kinase non-catalytic C-lobe domain containing 1)
- RGL2 (ral guanine nucleotide dissociation stimulator like 2)
- ARHGEF40 (Rho guanine nucleotide exchange factor 40)
- ITSN2 (intersectin 2)
- SH2D3C (SH2 domain containing 3C)

Genes annotated directly: enables, IBA; IEA (49):
IQSEC2, RANGRF, RCC1L, LOC710293, PSD4, RANBP10, RASGRP4, PLEKHG5, LOC107000592, RCC1, ARHGEF11, ARHGEF5, A0A5F7ZMW9, DENND6A, ARHGEF16, DENND2C, PLEKHG2, ANKRD27, F6SS94, RAPGEF3, LOC106995524, RALGPS1, SBF1, PLEKHG7, RABIF,
LOC710997, ARHGEF26, ARHGEF19, TIAM2, RINL, LOC695887, DOCK5, RASGEF1B, SOS2, RIC8A, TRIO, FGD5, RIN3, ARHGEF37, ARHGEF7, ARHGEF38, RIN1, FBXO8, PREX1, PSD, DOCK1, DENND10, ALS2, DENND2A

Genes annotated directly: contributes to, IBA (12):
TRAPPC9 LOC106995287 LAMTOR5 TRAPPC3 TRAPPC1 A0A5F8AJF2 TRAPPC3L MON1B LOC718128 TRAPPC10 LAMTOR1 TRAPPC4

Genes annotated directly: enables, IBA (13):
DEF6, EEF1B2, SWAP70, EFCC1, PLEKHD1, PYCR3, HERC1, SEC61B, A0A5F7Z6U0, LOC705310, MON2, ALS2CL, DEPTOR

Genes annotated directly: contributes to, IEA (5):
EPS8L2, SMCR8, WDR41, LAMTOR3, RAB3GAP2

Genes annotated directly: contributes to, IBA; IEA (4):
EIF2B1, EIF2B2, HPS1, HPS4

Shown not to apply (1):
- FRMD7 (FERM domain containing 7): enables, IBA

Identifier: GO:0005085
Synonyms: GDP-dissociation stimulator activity; GDS; GEF; guanyl-nucleotide release factor activity; guanyl-nucleotide releasing factor; Rho guanine nucleotide exchange factor
Parent terms: is a GTPase regulator activity
